Organism: Homo sapiens
Source: ChEA3 tissue library, muscle
Content: genes co-expressed with the factor in samples of this tissue

Co-expressed genes (300):
FAM187B2P, CEACAM20, OOSP1, IMPA1P1, RNF186, HSD3B1, GJB4, CPLX3, REG3A, ENPP7P3, GS1-600G8.4, TMEM247, AC025263.3, LMAN1L, C11orf97, PPP1R2P1, AC004381.8, KRTAP5-2, RNASE2, TCL1B, RNASE7, C3orf85, GIMD1, PDZK1P1, RP5-937E21.8,
RP11-1223D19.2, UOX, RP11-343C2.7, GLUD1P6, SIGLEC22P, RP11-848G14.2, ANTXRLP1, TDH, IGHE, RP11-433C9.3, YTHDF3, RP11-403I13.4, RP11-697N18.3, FAM25BP, RP11-322N21.2, PRSS2, RP11-343C2.9, MRPL35P3, CTD-2285G11.1, CSPG4P5, SAA2-SAA4, PSPC1P1, CLEC20A, XX-FW81066F1.2, SIGLEC6,
CYP4A26P, OR7E101P, RP4-614O4.11, RP11-15B24.3, CTC-479C5.6, AC090958.5, FAM25A, PFN1P3, CYP4F2, ANKRD62P1, RP3-465N24.5, RP11-73B2.6, RP11-77K12.5, NME2P1, RP11-586K12.13, OR5H5P, DEFB109B, AC005779.2, VPS11, MS4A15, RAB40AL, TRIM26BP, PKD1L3, HSFY2, CTD-2666L21.1,
RP11-382B18.5, HCG22, ALPP, RP11-369J21.13, MUC22, CTD-2313N18.7, ATXN3L, PGBD4P3, RP11-508N22.9, RP11-402G3.5, PPP1R2P6, WHR1B, AC144568.4, SFTA2, MIPEPP3, XXBAC-BPG32J3.20, RP11-55J15.2, SMURF2P1, RNF2P1, RP11-131M6.1, AC007389.1, DEFB131A, RP11-1221G12.2, SPINK7, CALHM6,
DEFB109D, CTD-2547E10.6, PPP1R2P2, RP11-262H14.11, RNY4P13, HLA-DRB6, PARP4P3, AL365273.1, ANTXRL, GS1-259H13.13, SULT1A3, RP11-81A22.5, RP11-69H7.2, RP11-763B22.3, RP11-23J9.7, MGAM2, MT1X, AC003958.1, KRT41P, RP11-96L14.7, IFITM4P, RP11-505K9.4, CCDC196, SRD5A2, SPTLC1P1,
FKBP4, RP11-84A14.6, CD99P1, RP11-141C7.5, RP11-192N10.2, AC090774.2, RP11-1223D19.1, ABCB1, PRSS51, ENDOU, RP11-403P17.5, RP11-475I24.9, OR4A40P, UBE2Q2P6, RP11-885B4.2, C3orf86P, PPP1R2, RP11-213G2.1, SNX18P2, RP11-440I14.4, PFN1P4, SMIM2, ENPP7P4, OR5BT1P, TMEM238L,
RP11-303G3.6, RP11-204M4.2, OR5BK1P, ESRRAP2, CHST4, RP11-553K23.2, RP11-106M3.2, RP11-741G21.1, SPDYE18, RP11-322E11.6, GOLGA8M, BP-2171C21.2, ZBTB45P1, RP11-119D9.4, KRT23, SNX18P26, RP11-294C11.9, LINC00674, ACMSD, GRAMD4P2, RNASE3, RP11-844P9.2, ULK4P2, RPS21P4, SCAMP1,
RPSAP41, NR2E3, TMEM61, RP11-529I21.2, CYP4F25P, RP11-403I13.9, TMEM139, RP11-474N8.9, OR4N2, TEX21P, LA16C-306E5.2, KRT18P12, CSPG4P3Y, RP11-50E11.2, CSPG4P4Y, RP11-346J10.2, AGAP13P, HMGN2P27, NUPR2, ACR, RP13-644M16.4, CYP2G1P, NBPF5P, FCGR1A, ALDH3B2,
AC009120.3, RP11-795F19.5, LINC00431, RP11-113K21.3, RP11-236F9.2, ACSM4, HCG27, RP11-104G3.2, LILRA3, DCP1A, RP11-407P15.1, RP11-402G3.3, OR6E1P, AC018804.6, ATE1OSP, STRIP1, AC092835.2, MOXD2P, KCNE2, AC010547.9, ZFP92, UBE2Q2P16, RP11-605P22.1, UGT2B7, DEFB109A,
MAGEB17, PIK3R6, AC243587.1, HMGN2P5, RP11-248C1.3, NKX6-2, DPPA2P4, TMED6, HLA-J, CYP2G2P, RP11-746M1.8, PGA4, RP11-145E5.5, TRGV3, RP11-119F19.4, CELF6, PGA5, GPR79P, PAIP2, XXBAC-BPG181B23.6, FAM74A3, EEF1DP2, CHRM1, RAB44, H3P4,
HMGN2P20, RP11-206L10.8, RP11-335G20.7, RP11-294C11.11, TMEM265, CFAP99, TPTE2P3, RP11-495P10.10, RP11-157L3.6, RP11-274B21.13, IDSP1, RP11-779O18.2, RP11-686G8.1, PLGLB2, AGAP10P, ABHD16A, RP11-166N6.3, LMO7DN, NPM1P23, REP15, NOL12, CTC-295J13.3, CTC-459F4.6, E2F4, AGAP7P,
TRGV4, AC005255.5, SERHL2, RP11-392E22.5, RP11-466P24.5, RP11-83J16.3, MISFA, RP11-746M1.2, SEPTIN14P19, RP11-536P16.4, C20orf204, AC016582.2, CDX1, AC131097.4, GLUD1P3, ALPI, RP11-672F9.1, ZNF550, RP11-58C22.1, TRDC, MICE, RHOXF1P1, PDE4DIPP4, OR8T1P, RP11-23J9.6

Transcription factor: OVOL1 (ovo like transcriptional repressor 1)
